PPP1R2
Homo sapiens, miEAA, miRTarBase mature

microRNAs (26):
- hsa-let-7e-5p
- hsa-miR-1250-3p
- hsa-miR-1276
- hsa-miR-1305
- hsa-miR-142-3p
- hsa-miR-190a-3p
- hsa-miR-210-3p
- hsa-miR-30a-3p
- hsa-miR-30a-5p
- hsa-miR-30b-5p
- hsa-miR-30c-5p
- hsa-miR-30d-3p
- hsa-miR-30d-5p
- hsa-miR-30e-3p
- hsa-miR-30e-5p
- hsa-miR-34a-3p
- hsa-miR-374a-3p
- hsa-miR-375-3p
- hsa-miR-4275
- hsa-miR-4423-3p
- hsa-miR-5011-5p
- hsa-miR-520f-5p
- hsa-miR-551b-5p
- hsa-miR-622
- hsa-miR-627-3p
- hsa-miR-8066
